Organism: Rattus norvegicus
Source: Alliance of Genome Resources disease annotations
Evidence codes: IEA electronic annotation

Associated genes (1):
- Nit1 (nitrilase 1): implicated via orthology, IEA based on NIT1 (Hsa)

Disease: brain small vessel disease 4
A brain small vessel disease characterized by schemic and/or hemorrhagic events in the brain that result in neurologic symptoms and deficits, progressive movement disorders, gait abnormalities, dysarthria, and cognitive decline that has material basis in homozygous or compound heterozygous mutation in the NIT1 gene on chromosome 1q23.
Identifier: DOID:0061234
Synonyms: BSVD4
Parent terms: is a autosomal recessive disease; is a brain small vessel disease
